positive regulation of flagellated sperm motility
Xenopus tropicalis, Gene Ontology annotations

Any process that activates or increases the frequency, rate or extent of flagellated sperm motility.

Identifier: GO:1902093
Parent terms: is a positive regulation of cilium movement; is a regulation of flagellated sperm motility; is a positive regulation of cilium-dependent cell motility; is a positive regulation of reproductive process
Regulates: positively regulates flagellated sperm motility
Aspect: biological process
Evidence codes: IBA biological aspect of ancestor

Genes annotated directly (3):
- cfap69 (cilia and flagella associated protein 69): involved in, IBA
- tacr1 (tachykinin receptor 1): involved in, IBA
- tacr3 (tachykinin receptor 3): involved in, IBA
